Pancreatic polypeptide cell, Pancreas
Mus musculus, CellMarker 2.0

Cell Ontology: CL:0002275
Papers: Characterisation of Ppy-lineage cells clarifies the functional heterogeneity of pancreatic beta cells in mice. Diabetologia 2021 (PMID 34498099)
Tissue: Pancreas
Condition: normal

Marker genes (5):
- Folr1 (folate receptor alpha): experiment (PMID 34498099)
- Ppy (pancreatic polypeptide): experiment (PMID 34498099)
- Pyy (peptide YY): experiment (PMID 34498099)
- tdTomato: experiment (PMID 34498099)
- Tspan8 (tetraspanin 8): experiment (PMID 34498099)
